Organism: Rattus norvegicus
Source: Gene Ontology annotations
Aspect: molecular function
Evidence codes: IEA electronic annotation; ISO sequence orthology

Genes annotated directly (3):
- Epm2a (EPM2A glucan phosphatase, laforin): enables, IEA; ISO
- Stbd1: enables, IEA
- Gpcpd1 (glycerophosphocholine phosphodiesterase 1): enables, IEA

GO term: starch binding
Binding to starch.
Identifier: GO:2001070
Parent terms: is a polysaccharide binding
